Relations of Homo sapiens CDH22 in MSigDB transcription factor motif sets, through Pathway Commons

CDH22 has its expression controlled by POU2F1.